# chloroplast isoamylase complex

Organism: Arabidopsis thaliana
Source: Gene Ontology annotations
Aspect: cellular component
Evidence codes: IDA direct assay

A protein complex whose composition varies amongst species; in rice it probably exists in a homo-tetramer to homo-hexamer form and in Gram negative bacteria as a dimer. Functions in the hydrolysis of alpha-(1,6)-D-glucosidic branch linkages. Isoamylases in plants are intracellular and probably chloroplast localized.

Genes annotated directly (1):
- ISA1 (isoamylase 1): part of, IDA PMID:15743447

Identifier: GO:0010368
Parent terms: is a isoamylase complex; part of chloroplast
